Organism: Homo sapiens
Source: Enrichr library Rummagene transcription factors
Set type: gene sets mined from supplementary tables of open-access papers
Resource: https://rummagene.com/

Genes (16):
- TOB1 (transducer of ERBB2, 1)
- EPAS1 (endothelial PAS domain protein 1)
- SMARCB1 (SWI/SNF related BAF chromatin remodeling complex subunit B1)
- NFE2L2 (NFE2 like bZIP transcription factor 2)
- NR3C1 (nuclear receptor subfamily 3 group C member 1)
- CBX3 (chromobox 3)
- FOXM1 (forkhead box M1)
- FOXO1 (forkhead box O1)
- CTNNB1 (catenin beta 1)
- SERTAD2 (SERTA domain containing 2)
- JUN (Jun proto-oncogene, AP-1 transcription factor subunit)
- E2F1 (E2F transcription factor 1)
- CCNA2 (cyclin A2)
- TFAM (transcription factor A, mitochondrial)
- FLI1 (Fli-1 proto-oncogene, ETS transcription factor)
- PHOX2B (paired like homeobox 2B)

Gene set: PMC6995218-12864 2020 6525 MOESM5 ESM.xlsx-Transcription Factors 17 AR-DEG-Upstream Regulator AR
Study: PMC6995218
